Set: showed
Species: Homo sapiens
Database: Harmonizome dataset GeneRIF Biological Term Annotations
Set type: biological term
Association: gene-biological term associations from literature-supported statements describing functions of genes
Measurement: association by literature curation

Genes (2614):
A2M, A4GALT, ABCA1, ABCA2, ABCA4, ABCA7, ABCB1, ABCB11, ABCB4, ABCC1, ABCC11, ABCC2, ABCC3, ABCC4, ABCC6, ABCC8, ABCC9, ABCF1, ABCG1, ABCG2, ABHD2, ABL1, ABO, ABTB1, ACADM,
ACAN, ACBD3, ACE, ACE2, ACHE, ACKR2, ACKR3, ACKR5, ACO1, ACP3, ACP5, ACRBP, ACTA1, ACTB, ACTG1, ACTN1, ACTN3, ACTN4, ACVR1, ACVR1C, ACVR2A, ACVR2B, ACVRL1, ADAM17, ADAM28,
ADAM33, ADAMTS1, ADAMTS13, ADAMTS4, ADAMTS5, ADAR, ADCY9, ADD1, ADGRE5, ADH1B, ADH1C, ADIPOQ, ADIPOR1, ADIPOR2, ADM, ADM2, ADNP, ADNP2, ADORA2A, ADRA2A, ADRA2B, ADRB1, ADRB2, ADRB3, ADSL,
AFP, AGER, AGPAT2, AGR2, AGRP, AGT, AGTR1, AGTR2, AHCY, AHR, AHSG, AIFM1, AIRE, AK4, AK7, AK8, AKAP1, AKAP13, AKR1B10, AKR1C1, AKR1C2, AKR1C3, AKT1, AKT2, ALB,
ALCAM, ALDH1A1, ALDH1A2, ALDH1A3, ALDH2, ALDOC, ALK, ALMS1, ALOX12B, ALOX15, ALOX5, ALOX5AP, ALOXE3, ALPL, AMACR, AMELX, AMELY, AMH, AMHR2, AMPD1, AMPH, ANAPC11, ANGPT1, ANGPT2, ANGPTL4,
ANGPTL6, ANK3, ANKH, ANKK1, ANO1, ANO5, ANPEP, ANXA1, ANXA2, ANXA4, ANXA5, AOC1, AP3B2, APC, APC2, APCS, APEX1, APH1B, APLN, APOA1, APOA5, APOB, APOBEC3F, APOBEC3G, APOC1,
APOC2, APOD, APOE, APOH, APP, APRT, AQP1, AQP2, AQP4, AQP5, AR, ARF6, ARG1, ARHGEF18, ARHGEF28, ARID1A, ARID3B, ARID4B, ARIH1, ARMS2, ARRB1, ARRB2, ARSA, ARX, ASB9,
ASCL1, ASIC1, ASIC2, ASIC3, ASL, ASPA, ASPH, ASRGL1, ASS1, ASXL1, ATF2, ATF3, ATF4, ATF6, ATG16L2, ATG4B, ATG5, ATM, ATN1, ATP1A2, ATP1A3, ATP1B3, ATP2A3, ATP2B2, ATP2C1,
ATP5F1B, ATP6V1B1, ATP7A, ATP7B, ATR, ATRX, ATXN1, ATXN2, ATXN3, AURKA, AURKB, AURKC, AVP, AVPR1B, AXIN1, AXIN2, AXL, AZF1, AZGP1, B2M, B3GALT4, B3GALT5, B3GAT1, B3GLCT, BACE1,
BAD, BAG1, BAG3, BAK1, BANF1, BANP, BAX, BCAR4, BCHE, BCL11A, BCL2, BCL2L1, BCL2L11, BCL3, BCL6, BCLAF1, BCR, BCYRN1, BDKRB1, BDKRB2, BDNF, BECN1, BEST1, BET1L, BGLAP,
BGN, BHLHE41, BIK, BIN1, BIRC5, BIRC7, BLNK, BMAL1, BMI1, BMP1, BMP2, BMP4, BMP7, BMPR2, BNIP3, BOK, BPIFA1, BRAF, BRCA1, BRCA2, BRD2, BRD7, BSCL2, BSG, BST1,
BST2, BTK, BTNL2, BTRC, BUB3, C19orf33, C1GALT1, C1GALT1C1, C1R, C2, C3, C4A, C4B, C4BPA, C5, C5AR1, C9orf72, CA1, CA12, CA14, CA2, CA6, CA9, CABLES1, CABYR,
CACNA1A, CACNA1C, CACNA1F, CACNA1G, CACNA1H, CACNA1S, CACYBP, CADM1, CALB2, CALCA, CALCR, CALCRL, CALHM1, CALR, CALY, CAMK2G, CAMP, CAMTA1, CANX, CAPG, CAPN10, CARD11, CARM1, CASP1, CASP3,
CASP6, CASP7, CASP8, CASP9, CASR, CAT, CAV1, CAV3, CBL, CBR3, CBS, CBX7, CCDC33, CCDC88A, CCDC88C, CCKAR, CCKBR, CCL11, CCL17, CCL2, CCL20, CCL21, CCL3, CCL3L1, CCL4,
CCL4L2, CCL5, CCL7, CCN2, CCN6, CCNB1, CCND1, CCNG2, CCNT1, CCR2, CCR5, CCR6, CCR7, CD14, CD151, CD160, CD177, CD19, CD1C, CD1D, CD2, CD209, CD22, CD24, CD247,
CD27, CD274, CD28, CD33, CD34, CD36, CD38, CD3E, CD4, CD40, CD40LG, CD44, CD52, CD53, CD55, CD58, CD59, CD63, CD68, CD7, CD70, CD74, CD80, CD81, CD86,
CD8A, CD9, CD99, CDA, CDC25A, CDC42, CDC42SE1, CDC73, CDCP1, CDH1, CDH11, CDH13, CDH18, CDH2, CDH3, CDK4, CDK6, CDK9, CDKL5, CDKN1A, CDKN1B, CDKN1C, CDKN2A, CDKN2B, CDKN2B-AS1,
CDX1, CDX2, CDY1, CEACAM5, CEACAM6, CEACAM8, CEBPA, CEBPB, CEMIP2, CEP290, CEP63, CEP70, CETN2, CETP, CFAP91, CFB, CFH, CFHR1, CFHR3, CFL1, CFLAR, CFTR, CGA, CGB3, CHEK1,
CHGA, CHI3L1, CHIA, CHIT1, CHKA, CHL1, CHM, CHRM1, CHRM2, CHRM3, CHRM4, CHRNA3, CHRNA4, CHRNA5, CHRNA7, CHRNB1, CHRNB2, CHRNB4, CHRND, CHUK, CIAPIN1, CIC, CIITA, CIP2A, CLCF1,
CLCN1, CLCN3, CLCN4, CLCN5, CLDN1, CLDN10, CLDN2, CLDN3, CLDN5, CLDN7, CLEC16A, CLEC4C, CLEC4M, CLIC1, CLIC4, CLIC5, CLINT1, CLN5, CLOCK, CLPTM1L, CLSTN2, CLU, CMKLR1, CNGA2, CNGA3,
CNP, CNR1, CNTF, CNTFR, CNTNAP2, COL11A2, COL16A1, COL1A1, COL1A2, COL2A1, COL3A1, COL4A1, COL4A2, COL4A3, COL4A5, COL4A6, COL6A3, COL7A1, COL8A1, COL9A2, COL9A3, COLQ, COMP, COMT, COPS2,
COX5A, CP, CPAP, CPB2, CPOX, CPT1B, CR1, CR2, CRABP1, CRABP2, CRB1, CRB2, CREB1, CREBBP, CREBZF, CRH, CRHBP, CRHR1, CRIPTO, CRISP2, CRLF1, CRP, CRTC1, CRY1, CRYAA,
CRYAB, CRYBB1, CRYGB, CSF1, CSF1R, CSF2, CSF2RB, CSF3, CSH1, CSK, CSN3, CSNK1A1, CSNK2B, CSPG4, CST3, CSTB, CSTF2T, CSTP1, CTAG1B, CTAG2, CTCF, CTLA4, CTNNB1, CTNNBIP1, CTNND1,
CTNND2, CTSB, CTSC, CTSD, CTSH, CTSK, CTSL, CTSS, CTTN, CUL3, CUL4B, CUL5, CUX1, CXCL1, CXCL10, CXCL12, CXCL13, CXCL5, CXCL8, CXCL9, CXCR1, CXCR2, CXCR3, CXCR4, CXCR6,
CYB5A, CYBA, CYLD, CYP11A1, CYP11B1, CYP11B2, CYP17A1, CYP19A1, CYP1A1, CYP1A2, CYP1B1, CYP21A2, CYP24A1, CYP27A1, CYP27B1, CYP2A13, CYP2A6, CYP2C19, CYP2C8, CYP2C9, CYP2D6, CYP2E1, CYP3A4, CYP3A5, CYP46A1,
CYP4V2, CYP51A1, CYTL1, DAB2IP, DAG1, DAO, DAOA, DAPK1, DAPK2, DAZ1, DAZL, DBH, DBN1, DCAF12, DCAF4L2, DCAF6, DCAF8, DCC, DCDC2, DCK, DCN, DCTN2, DDC, DDX4, DDX5,
DEFA1, DEFA3, DEFA5, DEFB1, DEFB103B, DEFB109A, DEFB4A, DES, DGKZ, DHCR7, DHFR, DIABLO, DICER1, DIO3, DISC1, DKC1, DKK1, DKK3, DLC1, DLG1, DLG2, DLGAP1, DLK1, DLK2, DLL1,
DLX3, DLX5, DLX6, DMBT1, DMD, DNA2, DNAJA1, DNAJB1, DNMT1, DNMT3A, DNMT3B, DNMT3L, DOCK8, DOK7, DPP4, DPP6, DPT, DPYD, DRD1, DRD2, DRD3, DRD4, DRD5, DROSHA, DSG1,
DSG3, DSP, DSTYK, DTNBP1, DUOX2, DUSP1, DUSP22, DUSP23, DUX4L1, DVL1, DVL2, DVL3, DYNC1H1, DYNC1I1, DYNC2H1, DYRK1A, DYRK2, DYSF, E2F1, E2F3, E2F6, EARS2, ECE1, ECM1, ECT2,
EDA, EDN1, EDN3, EDNRA, EDNRB, EEF1A1, EEF1A2, EFNA1, EFNA4, EFNA5, EFS, EGF, EGFL7, EGFR, EGLN2, EGR1, EGR3, EHMT1, EIF2AK2, EIF3E, EIF3M, EIF4E, EIF5A, EIF6, ELANE,
ELAVL1, ELAVL4, ELF3, ELK1, ELOVL2, ELOVL4, ELOVL5, ELOVL6, ELP3, EMD, EML4, EMP2, ENDOG, ENG, ENO2, ENPP2, ENPP7, ENTPD1, ENTPD2, EP300, EPAS1, EPB41, EPB41L3, EPCAM, EPHA10,
EPHA2, EPHB6, EPHX1, EPHX2, EPM2A, EPO, EPOR, EPS8, ERBB2, ERBB3, ERBB4, ERCC1, ERCC2, ERCC5, ERCC6, ERG, ERVW-1, ESCO2, ESM1, ESR1, ESR2, ESRRA, ETF1, ETS1, ETS2,
ETV6, EWSR1, EXOSC3, EXOSC5, EYA1, EYS, EZH2, EZR, F10, F11, F13A1, F2, F2R, F2RL1, F3, F5, F7, F8, F8A1, FAAH, FABP4, FABP5, FADD, FADS1, FADS2,
FAM32A, FANCD2, FANCF, FANCG, FAP, FAS, FASLG, FASN, FAT1, FBLN5, FBN1, FBN3, FBXO32, FBXO39, FBXO7, FBXW7, FCER1A, FCGBP, FCGR1A, FCGR2A, FCGR2B, FCGR3A, FCGR3B, FCN3, FCRL3,
FCRL5, FDFT1, FDPS, FEN1, FEV, FGA, FGB, FGD1, FGF19, FGF2, FGF20, FGF23, FGF7, FGF9, FGFR1, FGFR2, FGFR3, FGG, FH, FHIT, FHL2, FILIP1L, FKBP4, FKBP5, FKRP,
FLCN, FLG, FLNC, FLOT1, FLOT2, FLT1, FLT3, FLT4, FMO1, FMO3, FMR1, FMR1NB, FN1, FOCAD, FOLH1, FOLR1, FOS, FOSL1, FOXA1, FOXA2, FOXC2, FOXE1, FOXF1, FOXG1, FOXL2,
FOXM1, FOXO1, FOXO3, FOXP2, FOXP3, FOXQ1, FPR2, FRA2H, FRMD7, FRZB, FSCN1, FSCN2, FSHB, FSHMD1A, FSHR, FST, FSTL3, FTH1, FTMT, FTO, FUBP1, FUS, FUT2, FUT3, FXR1,
FYN, FZD1, G0S2, G3BP2, G6PC1, G6PC2, GABARAPL1, GABBR1, GABRA2, GABRB2, GABRG2, GAD1, GAD2, GADD45A, GADD45G, GAL, GAL3ST1, GALR3, GAN, GANC, GAP43, GAPDH, GART, GAS6, GATA3,
GATA4, GATA5, GATAD2B, GATB, GATC, GBA1, GBF1, GBP1, GBP2, GBP3, GC, GCGR, GCH1, GCK, GCKR, GCLM, GCSH, GDAP1, GDF11, GDF15, GDF5, GDF9, GDNF, GFAP, GFRA1,
GGCX, GGT1, GH1, GHR, GHRL, GHSR, GIP, GJA1, GJA5, GJA8, GJB1, GJB2, GJB6, GJC2, GLI1, GLIS3, GLO1, GLRX, GLT8D1, GLUL, GNAQ, GNAS, GNB3, GNE, GNRHR,
GNRHR2, GOPC, GP1BA, GPC1, GPC3, GPD1L, GPX1, GPX3, GREM1, GRIA1, GRIA2, GRIA4, GRIN1, GRIN3A, GRINA, GRIP1, GRK2, GRM1, GRM3, GRM7, GRN, GRP, GSDMB, GSK3B, GSTM1,
GSTM3, GSTO1, GSTP1, GSTT1, GSTT2, GSTZ1, GUCA1A, GUCY1B1, GYPB, GZMB, H19, H2AX, H4C16, HABP2, HADHB, HAMP, HAS1, HAS2, HAVCR1, HAX1, HBA1, HBA2, HBB, HCFC1, HCRTR1,
HCRTR2, HDAC1, HDAC2, HDAC3, HDAC4, HDAC6, HDAC7, HERC2, HES1, HEXIM1, HFE, HGF, HHEX, HIF1A, HIF3A, HJV, HK2, HLA-A, HLA-B, HLA-C, HLA-DPA1, HLA-DPB1, HLA-DQA1, HLA-DQB1, HLA-DRA,
HLA-DRB1, HLA-DRB3, HLA-DRB5, HLA-E, HLA-G, HLCS, HLTF, HMBS, HMGA2, HMGB1, HMGN5, HMOX1, HNF1A, HNF1B, HNF4A, HNMT, HNRNPA1, HNRNPK, HOTAIR, HOXA10, HOXA11, HOXA13, HOXA4, HOXA5, HOXA@,
HOXB7, HOXD13, HP, HPGD, HPN, HPRT1, HPS6, HPSE, HRAS, HRH1, HRH4, HS3ST2, HS3ST3B1, HSD17B1, HSD17B12, HSD17B7, HSD3B1, HSF1, HSP90AA1, HSP90B1, HSPA1A, HSPA1B, HSPA1L, HSPA4, HSPA5,
HSPA8, HSPB1, HSPB2, HSPD1, HSPG2, HTR1A, HTR1B, HTR2A, HTR2C, HTR6, HTRA1, HTRA3, HTT, HYAL1, HYAL2, HYAL3, IAPP, IBD5, IBSP, ICAM1, ICAM3, ICOS, ID1, ID2, ID4,
IDE, IDH1, IDO1, IDS, IDUA, IER3, IER3IP1, IFI16, IFIH1, IFN1@, IFNA1, IFNA2, IFNB1, IFNG, IFNGR1, IFNL1, IFNL2, IFNL3, IFT57, IGF1, IGF1R, IGF2, IGF2BP3, IGF2R, IGFBP2,
IGFBP3, IGHE, IGK, IGL, IHH, IKBKB, IKBKG, IKZF1, IKZF2, IKZF3, IL10, IL12A, IL12B, IL12RB2, IL13, IL13RA1, IL13RA2, IL15, IL16, IL17A, IL17F, IL18, IL1A, IL1B, IL1R1,
IL1R2, IL1RAP, IL1RN, IL2, IL20, IL21, IL21R, IL22, IL23A, IL23R, IL24, IL27, IL2RA, IL3, IL32, IL33, IL33R, IL4, IL4R, IL5, IL5RA, IL6, IL6R, IL6ST, IL7,
IL7R, ILK, INF2, ING1, ING2, INHA, INHBA, INHBB, INPP5D, INS, INSIG2, INSL3, INSR, IQGAP1, IRAK4, IREB2, IRF5, IRF6, IRF7, IRF8, IRS1, IRS2, ISG15, ITGA2B, ITGA3,
ITGA4, ITGA5, ITGAE, ITGAL, ITGAM, ITGAV, ITGB1, ITGB1BP1, ITGB2, ITGB3, ITGB4, ITGB5, ITIH3, ITM2B, ITPA, JAG1, JAK1, JAK2, JAK3, JARID2, JDP2, JMJD1C, JMJD6, JUN, KAT2B,
KAT5, KAT6B, KCNB2, KCND2, KCNE1, KCNE2, KCNE4, KCNH1, KCNH2, KCNJ1, KCNJ10, KCNJ11, KCNJ13, KCNJ2, KCNJ5, KCNK3, KCNMA1, KCNN2, KCNQ1, KCNQ2, KCNQ3, KCTD10, KCTD5, KDM4B, KDM4C,
KDM6A, KDR, KEAP1, KEL, KHDRBS1, KIF11, KIF14, KIF1B, KIF20A, KIF2C, KIR2DL2, KIR2DL4, KIR2DS1, KIR2DS2, KIR2DS3, KIT, KITLG, KL, KLF1, KLF11, KLF2, KLF4, KLF6, KLHL41, KLK1,
KLK10, KLK11, KLK12, KLK13, KLK14, KLK2, KLK3, KLK5, KLK6, KLK7, KLK8, KLLN, KLRK1, KMT2A, KMT2D, KNG1, KPNA1, KPNA4, KRAS, KRT1, KRT10, KRT12, KRT17, KRT18, KRT19,
KRT20, KRT5, KRT7, KRT8, KRT9, L1CAM, LAIR1, LAIR2, LAMA1, LAMB1, LAMC1, LAMC2, LAMP1, LAMP2, LAPTM4B, LARP4, LASP1, LBH, LBP, LCAT, LCK, LCN2, LCOR, LCT, LDB3,
LDHA, LDLR, LEMD1, LEMD3, LEP, LEPR, LGALS1, LGALS2, LGALS3, LGALS3BP, LGMN, LGR5, LHCGR, LHX1, LIF, LIG1, LIG3, LIN28A, LINGO1, LIPC, LMNA, LMTK3, LNPEP, LOC728931, LOX,
LOXL1, LOXL2, LOXL3, LPAR1, LPIN1, LPL, LRAT, LRP1, LRP5, LRP8, LRRFIP1, LRRK2, LRRTM1, LSAMP, LSS, LTA, LTB4R, LTB4R2, LTF, LUM, LY96, LYVE1, MAD2L1, MAEL, MAGEA10,
MAGEA3, MAGEA4, MAGEC1, MAK, MAN2B1, MAOA, MAP1LC3A, MAP2K1, MAP3K10, MAP4K4, MAPK1, MAPK14, MAPK3, MAPK7, MAPK8, MAPK9, MAPKAPK2, MAPRE1, MAPRE3, MAPT, MARCHF8, MARCO, MARVELD2, MAS1, MASP1,
MAT1A, MATN1, MATN3, MAVS, MB, MBL2, MBOAT4, MC1R, MC2R, MC3R, MC4R, MCAM, MCL1, MCM2, MCOLN3, MDK, MDM2, MDM4, MECOM, MECP2, MED25, MEF2C, MEFV, MEG3, MEIS1,
MEIS2, MEN1, MEST, MET, MFGE8, MFSD2A, MFSD8, MGLL, MGMT, MGP, MICA, MICB, MIF, MIR1-1, MIR101-1, MIR101-2, MIR106B, MIR10B, MIR1228, MIR125A, MIR125B1, MIR125B2, MIR129-1, MIR129-2, MIR130A,
MIR133A1, MIR133A2, MIR133B, MIR137, MIR141, MIR143, MIR145, MIR146A, MIR150, MIR155, MIR155HG, MIR17, MIR185, MIR186, MIR18A, MIR192, MIR194-1, MIR194-2, MIR200A, MIR200B, MIR200C, MIR205, MIR206, MIR21, MIR210,
MIR214, MIR215, MIR218-1, MIR22, MIR221, MIR222, MIR223, MIR24-1, MIR25, MIR26A1, MIR26B, MIR27A, MIR29A, MIR29B1, MIR30C1, MIR30C2, MIR31, MIR326, MIR342, MIR34A, MIR375, MIR429, MIR451A, MIR483, MIR499A,
MIR615, MIR616, MIR637, MIR675, MIR93, MISO1, MITF, MKI67, MKS1, MLANA, MLC1, MLF1, MLH1, MLLT10, MLPH, MLXIPL, MMACHC, MME, MMP1, MMP10, MMP11, MMP12, MMP13, MMP14, MMP2,
MMP26, MMP3, MMP7, MMP8, MMP9, MMUT, MPO, MPZ, MR1, MR1P1, MRC1, MRC2, MRE11, MRPS30, MS4A1, MS4A2, MSH2, MSH5, MSH6, MSLN, MSMB, MSR1, MSRA, MSRB2, MST1R,
MSTN, MSX1, MT-ATP6, MT-ND4, MT-TE, MT2A, MTA1, MTDH, MTHFD1, MTHFR, MTIF3, MTM1, MTMR12, MTNR1A, MTNR1B, MTOR, MTR, MTRR, MUC1, MUC16, MUC2, MUC4, MUC5AC, MUTYH, MVP,
MX1, MYB, MYC, MYCBP, MYCN, MYD88, MYH7, MYL4, MYL9, MYOC, MYOG, MZF1, NAAA, NADK2, NADSYN1, NAIP, NAMPT, NANOG, NAPSA, NAT1, NAT2, NBN, NCAM1, NCAN, NCOA1,
NCOA6, NCOR1, NCR1, NCR2, NCR3, NCSTN, NDRG1, NDRG2, NDST4, NDUFS3, NECTIN1, NEDD1, NEDD4, NES, NEU1, NEUROD1, NEUROG3, NEWENTRY, NF1, NF2, NFATC1, NFE2L2, NFIB, NFKB1, NFKBIA,
NGB, NGF, NGFR, NIPAL4, NIT2, NKX2-1, NKX2-5, NKX2-8, NLRP3, NLRP7, NLRX1, NME1, NMNAT1, NNMT, NNT, NOD1, NOD2, NODAL, NOG, NONO, NOP53, NOS1, NOS1AP, NOS2, NOS3,
NOSTRIN, NOTCH1, NOX4, NPAS2, NPC1, NPC2, NPHS1, NPM1, NPPA, NPPB, NPPC, NPR1, NPR2, NPSR1, NPTX2, NPY, NPY1R, NPY2R, NPY5R, NQO1, NR1H2, NR1H4, NR1I2, NR2F2, NR3C1,
NR3C2, NR4A1, NR4A2, NR5A1, NRAS, NRG1, NRGN, NRP1, NRP2, NRXN3, NSD1, NSRP1, NT5E, NTF3, NTN1, NTRK1, NTRK2, NTRK3, NTS, NUCB2, NUF2, NUP107, NUP214, NUPR1, NXF1,
NYX, OCA2, OCLN, OCRL, OGG1, OIP5, OLR1, ONECUT2, OPA1, OPN3, OPN4, OPRM1, OPTN, OR7D4, ORAI1, ORM1, OTX2, OXT, OXTR, P2RX1, P2RX3, P2RX7, P2RY6, PABPN1, PACRG,
PADI2, PAH, PAK6, PALB2, PANK2, PAPPA, PAPSS1, PARK7, PARP1, PATZ1, PAX2, PAX3, PAX7, PAX8, PAX9, PBK, PBRM1, PBX1, PBX3, PCBP2, PCCB, PCDH10, PCDH17, PCGF2, PCGF6,
PCLO, PCMT1, PCNA, PCSK1, PCSK9, PCYT1A, PDCD1, PDCD1LG2, PDCD2L, PDCD6IP, PDE3A, PDE4D, PDE6H, PDE8B, PDGFA, PDGFB, PDGFD, PDGFRA, PDGFRB, PDHA1, PDLIM1, PDLIM4, PDLIM7, PDPN, PDX1,
PDXK, PDYN, PDZD4, PECAM1, PEG10, PEPD, PER2, PER3, PFKFB3, PFKL, PFN1, PGAM1, PGF, PGGT1B, PGK1, PGP, PGR, PHACTR1, PHEX, PHGDH, PI16, PICALM, PIK3C2B, PIK3CA, PIK3CG,
PIK3R1, PIMREG, PIN1, PINK1, PINX1, PIP4K2A, PIP4P1, PITX1, PITX3, PKD1, PKD2, PKM, PKP1, PLA2G10, PLA2G2A, PLA2G3, PLA2G4A, PLA2G4C, PLA2G7, PLAT, PLAU, PLAUR, PLCB1, PLCG1, PLCG2,
PLK1, PLN, PLP1, PLSCR1, PLSCR2, PLXNA2, PLXNB3, PML, PMS2, PNOC, PNPLA3, POLD1, POLDIP3, POLG, POLH, POLK, POLR1H, POLR3A, POLR3B, POM121, POMC, POMT1, PON1, PON2, PON3,
POR, POU2F1, POU5F1, PPARA, PPARD, PPARG, PPARGC1A, PPIA, PPM1D, PPM1L, PPP1R13L, PPP1R1B, PPP1R26, PPP2R5E, PRAME, PRCP, PRDM1, PRDM14, PRDX1, PRDX2, PRF1, PRKAB1, PRKAG2, PRKAR1A, PRKAR2A,
PRKCA, PRKCB, PRKCD, PRKCZ, PRKD1, PRKDC, PRKN, PRMT7, PRND, PRNP, PROC, PROCR, PRODH, PROKR2, PROM1, PROS1, PROX1, PROZ, PRR13, PRRT2, PRRX1, PRUNE2, PSCA, PSEN1, PSIP1,
PSMB2, PSMB5, PSMB7, PSMB8, PSMB9, PSMD9, PSME1, PSORS1C1, PSORS1C2, PSORS6, PTBP1, PTCH1, PTEN, PTGDR2, PTGER2, PTGER3, PTGES, PTGFR, PTGS1, PTGS2, PTHLH, PTK2, PTK2B, PTN, PTOV1,
PTPN1, PTPN11, PTPN2, PTPN22, PTPN6, PTPRA, PTPRC, PTPRD, PTPRK, PTX3, PURA, PVALB, PXN, PXT1, PZP, QKI, QRFP, QRSL1, RAB11A, RAB25, RAB27A, RAB3GAP1, RAB7A, RABEP1, RABL6,
RAC1, RAC2, RAD18, RAD23B, RAD51, RAD9A, RAET1E, RAF1, RAG1, RAN, RAPGEF3, RARA, RARB, RARRES2, RASD1, RASSF1, RASSF5, RB1, RBBP6, RBBP8, RBFOX3, RBL2, RBP1, RBP4, RCAN1,
RECK, RECQL4, REG1A, REL, RELA, RELN, REN, REST, RET, RETN, RETREG1, REXO1, RGS16, RGS2, RGS3, RGS4, RGS7, RGS9, RGSL1, RHBDD2, RHCE, RHD, RHO, RHOA, RILP,
RIPK1, RNASE3, RNF114, RNF17, RNF180, RNF31, RNF7, RNLS, ROBO3, ROBO4, ROCK1, ROCK2, ROPN1, ROR2, RORA, RORB, RORC, ROS1, RPL22, RPL26, RPL29, RPS27A, RPS6, RPSA, RRM1,
RRP36, RS1, RSF1, RSPO1, RTN1, RTN4R, RUNX1, RUNX1T1, RUNX2, RUNX3, RUVBL1, RXFP2, RYR1, RYR2, S100A1, S100A10, S100A4, S100A6, S100A7, S100A8, S100A9, S100B, S100P, S1PR1, SAA1,
SACS, SALL4, SAMHD1, SARS1, SATB2, SBDS, SCARA3, SCARB2, SCD, SCGB2A2, SCML1, SCN1A, SCN2A, SCN3A, SCN4A, SCN5A, SCN9A, SCNN1B, SCP2, SDC1, SDC2, SDC4, SDCBP, SDHD, SEC31A,
SECISBP2, SELE, SELL, SELP, SELPLG, SEMA3F, SEMA4B, SEMA5A, SEMG1, SEPTIN4, SERPINA1, SERPINA12, SERPINA3, SERPINA4, SERPINA6, SERPINB4, SERPINB5, SERPINC1, SERPINE1, SERPINF1, SERPING1, SERPINI1, SET, SF3B1, SF3B2,
SF3B4, SFPQ, SFRP1, SFRP4, SFTPA1, SFTPB, SFTPD, SFXN4, SGCE, SGIP1, SGO2, SGTA, SH2B3, SH2D1A, SHANK2, SHBG, SHF, SHH, SHOX, SIRT1, SIRT6, SIX1, SKIC2, SKP2, SLC11A1,
SLC11A2, SLC15A2, SLC16A1, SLC16A2, SLC16A4, SLC16A7, SLC17A5, SLC17A7, SLC18A1, SLC19A1, SLC1A2, SLC1A3, SLC22A1, SLC22A11, SLC22A2, SLC22A4, SLC22A5, SLC24A5, SLC25A13, SLC25A37, SLC26A1, SLC28A1, SLC29A1, SLC29A3, SLC2A1,
SLC2A4, SLC2A9, SLC30A1, SLC30A6, SLC30A8, SLC38A3, SLC39A1, SLC39A6, SLC44A2, SLC45A2, SLC47A1, SLC4A5, SLC5A5, SLC6A12, SLC6A2, SLC6A3, SLC6A4, SLC6A6, SLC8A1, SLC9A1, SLC9A7, SLCO1B1, SLCO1B3, SLCO1C1, SLCO2A1,
SLITRK1, SMAD1, SMAD2, SMAD3, SMAD4, SMARCB1, SMG1, SMN1, SMN2, SMPD2, SMURF2, SNAI1, SNAI2, SNCA, SNCG, SND1, SOCS1, SOCS3, SOD1, SOD2, SOD3, SOS1, SOX10, SOX11, SOX15,
SOX2, SOX4, SOX5, SOX9, SP1, SP3, SP4, SP7, SPAG9, SPARC, SPAST, SPATA19, SPG7, SPHK1, SPHKAP, SPINK1, SPINK2, SPINK5, SPINT1, SPOCK1, SPP1, SPRR2A, SPRR2B, SPTA1, SRC,
SRD5A1, SRD5A3, SREBF1, SREBF2, SRF, SRR, SS18, SSTR1, SSTR2, SSTR3, SSTR4, SSTR5, SSX2, SSX2IP, SSX5, ST14, ST3GAL3, ST3GAL4, STAT1, STAT2, STAT3, STAT4, STAT6, STC1, STK11,
STK17B, STMN1, STRN4, STS, STX1A, STXBP1, STXBP3, SULT1A1, SULT1A2, SULT1A3, SULT1E1, SULT2B1, SURF1, SYK, SYN1, SYP, SYVN1, TAC1, TACR1, TAL1, TAP1, TAP2, TARDBP, TAS1R2, TAS1R3,
TAS2R13, TAS2R16, TAS2R38, TBC1D25, TBP, TBX21, TBXAS1, TCF3, TCF4, TCF7L2, TCL1A, TDP2, TEK, TENM1, TERC, TERF1, TERF2, TERT, TET2, TF, TFAM, TFAP2A, TFAP4, TFE3, TFF1,
TFF3, TFPI2, TFR2, TFRC, TG, TGDS, TGFA, TGFB1, TGFB2, TGFBI, TGFBR1, TGFBR2, TGFBR3, TGM2, TGM6, TH, THADA, THBD, THBS1, THEMIS, THPO, THRA, THRB, THY1, TICAM1,
TIE1, TIMD4, TIMP1, TIMP2, TIMP3, TIMP4, TIRAP, TJP1, TK2, TKTL1, TLE2, TLR1, TLR10, TLR2, TLR3, TLR4, TLR5, TLR6, TLR8, TLR9, TLX3, TMEM18, TMEM243, TMEM67, TMEM70,
TMEM86B, TMOD1, TMPO, TMPRSS15, TMPRSS4, TMPRSS6, TMSB4X, TNC, TNF, TNFAIP3, TNFAIP8, TNFRSF10A, TNFRSF10B, TNFRSF10D, TNFRSF11A, TNFRSF11B, TNFRSF14, TNFRSF19, TNFRSF1A, TNFRSF1B, TNFRSF4, TNFRSF8, TNFRSF9, TNFSF10, TNFSF11,
TNFSF12, TNFSF13B, TNFSF14, TNFSF15, TNFSF4, TNIP1, TNIP2, TNNC1, TNNI3, TNNT2, TNNT3, TNP1, TNRC6A, TNXB, TOP1, TOP2A, TOP2B, TOPBP1, TOR1A, TP53, TP63, TP73, TPD52, TPH1, TPH2,
TPI1, TPM2, TPMT, TPO, TPP2, TPST1, TPT1, TRAF1, TRAF2, TRB, TRD, TREM1, TREM2, TRIB3, TRIM5, TRIM63, TRIP10, TRIT1, TRMT2A, TRO, TRPC3, TRPC4, TRPC4AP, TRPC6, TRPM1,
TRPS1, TRPV1, TRPV2, TRPV3, TRPV4, TRPV5, TRPV6, TSC1, TSC2, TSC22D3, TSFM, TSG101, TSHR, TSNAX, TSPAN12, TSPO, TSPYL2, TTR, TUBA1B, TUBB, TUBB3, TULP3, TWIST1, TWNK, TXN,
TXN2, TXNDC2, TXNIP, TXNL4A, TXNRD1, TYK2, TYMS, TYR, TYROBP, TYW2, UBD, UBE2A, UBE2I, UBQLN1, UBR5, UCHL1, UCN, UCN2, UCN3, UCP1, UCP2, UCP3, UFD1, UGCG, UGDH,
UGP2, UGT1A, UGT1A1, UGT1A7, UHMK1, ULBP2, ULK2, UMOD, UNC5B, UNG, UPF1, UPF3B, UQCC1, USF1, USH2A, USP26, USP6, USP7, UST, UTRN, UTS2, VAMP3, VCAM1, VCAN, VCP,
VDR, VEGFA, VEGFB, VEGFC, VHL, VIM, VKORC1, VMA21, VRK2, VSIG4, VSNL1, VSX1, VTCN1, VTN, VWF, WASL, WDR33, WDR36, WDR83, WEE1, WFDC2, WFIKKN2, WFS1, WIF1, WNK1,
WNK3, WNT1, WNT10B, WNT2, WNT2B, WNT3, WNT3A, WNT4, WNT5A, WSB1, WT1, WWC1, XAF1, XBP1, XIAP, XPA, XPC, XPO1, XRCC1, XRCC3, XRCC5, XRCC6, YAP1, YBX1, YWHAE,
YY1, ZAP70, ZBTB16, ZCWPW1, ZDBF2, ZEB2, ZHX1, ZHX2, ZNF217, ZNF438, ZNF703, ZNF804A, ZNRD2, ZW10
